Disease: ectodermal dysplasia 9
Species: Xenopus laevis
Database: Alliance of Genome Resources disease annotations
Description: A pure hair and nail ectodermal dysplasia that has material basis in homozygous or compound heterozygous mutation in the HOXC13 gene on chromosome 12q13.13.
Identifier: DOID:0111656
Synonyms: ECTD9; ectodermal dysplasia 9, hair/nail type; HOXC13-related disorder
Parent terms: is a autosomal recessive disease; is a pure hair and nail ectodermal dysplasia
Evidence codes: IEA electronic annotation

Associated genes (2):
- hoxc13.S (homeobox C13 S homeolog): implicated via orthology, IEA based on HOXC13 (Hsa)
- hoxc13.L (homeobox C13 L homeolog): implicated via orthology, IEA based on HOXC13 (Hsa)
